# SIX3 human tf ARCHS4 coexpression

Organism: Homo sapiens
Source: Enrichr library ARCHS4 TFs Coexp
Set type: genes whose expression correlates most with the named gene across public RNA-seq samples
Resource: http://amp.pharm.mssm.edu/archs4

Genes (299):
AB019441.29, AC000089.3, AC006509.7, AC007365.4, AC007394.3, AC008686.1, AC010468.1, AC010677.5, AC069154.4, AC073065.3, AC091633.2, AC092933.3, AC092933.4, AC104843.3, AC105402.2, AC111155.1, AL354828.2, ALG14, APOBEC3D, ARHGEF26, ARID3A, ATP5MC2, BNIP3P1, BPNT1, BTBD7P1,
C10orf67, CCDC34, CCNB3P1, CCNI2, CDKN1C, CELF5, CENPV, CEP41, CEP43, CHST5, CICP27, CMB9-22P13.1, CNIH2, CNNM2, COA8, CPEB1, CTA-276O3.4, CTB-47B11.1, CTB-50L17.2, CTB-63M22.1, CTC-505O3.1, CTD-2062F14.2, CTD-2073O6.1, CTD-2086L14.1, CTD-2218G20.1,
CTD-2270N23.1, CTD-2287O16.1, CTD-2521M24.4, CTD-3066C23.1, CTXN1, DLK1, DNASE1, DNMT3A, DPYSL4, EEF1A1P31, EEF1B2P6, EFS, EMX2, EYA1, FADS3, FAM124A, FEZF1, FEZF2, FIMP1, FOXG1, FOXP1, FZD8, GBP1P1, GCM1, GDF11,
GDPD1, GJD2, GKAP1, GMFB, GNRHR2, GPC2, GPLD1, GPM6A, GPR35, H3P36, H3P6, HEPACAM, HES4, HES5, HMGB1P5, HMGN1P14, HNRNPA1P40, HNRNPA1P54, HTATSF1P1, IL17RD, ISLR2, KCNG4, KCNJ2, KCNJ3, KLLN,
LCMT2, LEMD1, LHX2, LHX5, LIPH, LMOD3, LPIN3, LRRC37A, LUC7L3, LYLDT1, LYPD4, MAB21L3, MACC1, MAP6, MARCKSL1P2, MARVELD2, MARVELD3, ME2, MEX3A, MIX23, MMAB, MTHFD2P1, MYO15A, MYO3B, NABP1,
NDN, NDUFV3, NEDD8, NICOL1, NIFKP4, NOG, NPM1P40, NTNG1, ONECUT3, PCDHB1, PCDHGA6, PDE11A, PDZD7, PGBD4, PGM5P2, PHF21B, PLAG1, PLD5, PNISR, PPARA, PPDPF, PRDM16, PTMAP8, RACK1, RHD,
RHOXF2B, RIC3, RIC8B, RIPPLY3, RNF122, RP1-52D1.1, RP11-112N23.1, RP11-113I24.1, RP11-154D6.2, RP11-165H4.2, RP11-170M17.2, RP11-179A10.2, RP11-179H18.5, RP11-195C7.2, RP11-20O24.4, RP11-215A21.2, RP11-216N21.2, RP11-229P13.2, RP11-247I13.3, RP11-24B13.2, RP11-254G11.1, RP11-255I10.1, RP11-26H16.1, RP11-270M14.1, RP11-275I14.2,
RP11-283C24.2, RP11-290O12.1, RP11-296O14.1, RP11-306I1.1, RP11-321C24.4, RP11-324H7.1, RP11-325O24.5, RP11-354K4.1, RP11-358L22.2, RP11-36C20.1, RP11-377K22.2, RP11-383G10.3, RP11-397E7.1, RP11-402J6.3, RP11-44M6.3, RP11-462L8.2, RP11-466F5.9, RP11-473P24.2, RP11-484L7.1, RP11-494M8.1, RP11-507E23.1, RP11-564A8.4, RP11-617J18.1, RP11-61F5.1, RP11-624L12.1,
RP11-627K11.1, RP11-628J14.1, RP11-67P15.1, RP11-796G6.1, RP11-83M16.1, RP11-8P13.1, RP11-93O17.2, RP11-94D20.1, RP11-983G14.3, RP3-393E18.1, RP3-399J4.2, RP3-507I15.1, RP4-535B20.2, RP4-569D19.5, RP4-612B15.2, RP5-878I13.1, RP5-882O7.1, RP5-928E24.4, RPGRIP1, RPL13, RPL13AP3, RPL13AP7, RPL13P, RPL13P2, RPL17,
RPL17P20, RPL17P25, RPL17P37, RPL21P10, RPL21P13, RPL21P18, RPL23AP44, RPL27AP5, RPL31P11, RPL31P56, RPL34P1, RPL34P34, RPL36AP39, RPL36AP43, RPL37A, RPL37P6, RPL3P4, RPL6P30, RPL7AP30, RPL7P19, RPL7P27, RPL9P18, RPL9P28, RPLP0P2, RPS10P16,
RPS15AP11, RPS15AP12, RPS15AP40, RPS16P9, RPS20P14, RPS20P24, RPS23P2, RPS2P2, RPS3AP42, RPS3AP46, RPS3AP47, RPS7P14, RPS7P4, RPS8, RPSAP47, RPSAP48, RSKR, SCUBE1, SHOX, SLC25A48, SLC2A4, SLC60A2P1, SLITRK4, SLITRK5, SPATA17,
SPATA4, SPINK9, SUZ12P1, TBC1D3I, TLCD2, TPH1, TRIM72, TTC28, VAX1, VDAC1P8, WFIKKN1, WIPF3, Z97634.3, ZBTB8A, ZC3H8, ZFR2, ZIC1, ZIC4, ZNF26, ZNF302, ZNF397, ZNF414, ZNF688, ZNHIT1
